microRNA set: negative regulation of BMP signaling pathway (GO:0030514)
Species: Homo sapiens
Database: miEAA, GO Annotations mature

microRNAs (13):
hsa-miR-100-5p, hsa-miR-106a-5p, hsa-miR-125b-5p, hsa-miR-140-5p, hsa-miR-17-5p, hsa-miR-20a-5p, hsa-miR-210-5p, hsa-miR-214-3p, hsa-miR-26a-5p, hsa-miR-302c-3p, hsa-miR-885-3p, hsa-miR-93-5p, hsa-miR-98-5p
